# formation of translation preinitiation complex

Organism: Mus musculus
Source: Gene Ontology annotations
Aspect: biological process
Evidence codes: IBA biological aspect of ancestor; IEA electronic annotation; ISO sequence orthology

The joining of the small ribosomal subunit, ternary complex, and mRNA.

Genes annotated directly (4):
- Eif2s3x (eukaryotic translation initiation factor 2, subunit 3, structural gene X-linked): involved in, IBA
- Eif2s2 (eukaryotic translation initiation factor 2 subunit 2 beta): involved in, IBA
- Eif2s3y (eukaryotic translation initiation factor 2, subunit 3, structural gene Y-linked): involved in, IBA
- Eif2d (eukaryotic translation initiation factor 2D): involved in, IEA; IBA; ISO

Genes annotated directly: involved in, IEA; ISO (4):
- Denr (density-regulated protein)
- Mcts1 (malignant T cell amplified sequence 1)
- Mtif2 (mitochondrial translational initiation factor 2)
- Dhx29 (DExH-box helicase 29)

Identifier: GO:0001731
Synonyms: formation of translation pre-initiation complex; translation preinitiation complex assembly
Parent terms: is a protein-RNA complex assembly; part of cytoplasmic translational initiation
